# Chylomicron retention disease

Organism: Homo sapiens
Source: Enrichr library Rare Diseases GeneRIF ARCHS4 Predictions
Set type: genes associated with a disease
Resource: https://www.ncbi.nlm.nih.gov/gene/about-generif

Genes (200):
A1CF, A2M, ABCC2, ABCC6, ABCG5, ACAA2, ACE2, ACOX2, ACSL4, ACSL5, ACSS3, ACY1, ADGRG6, ADH6, AFP, AGT, AHSG, AKR1D1, ALB, ALDOB, AMBP, ANG, APOA2, APOA4, APOB,
APOC3, APOC4-APOC2, APOH, APOM, ARSL, ASGR1, ASGR2, ATRN, BPIFB2, C1orf115, C2, C2orf72, C3, C4A, C4B_2, C5, CALU, CDHR2, CES2, CFB, CFI, CHP1, CLRN3, COL27A1, COPB1,
COPB2, CP, CPB2, CPN1, CPO, CREB3L2, CREB3L3, CUBN, CYP2C18, CYP4F12, CYP4F2, DHRS2, DNAJC22, DNAJC3, DPEP1, DPP4, DQX1, DUSP9, EHHADH, EML4, ENPEP, ENPP1, ENTPD5, F10, F11,
F2, F5, FABP1, FABP2, FABP6, FAM114A1, FGA, FGB, FGFR4, FGG, FGL1, FMO5, FNDC3B, G6PC1, GBA3, GJB1, GLUD1, GPC3, GSTA1, HGD, HLF, HMGCS2, HNF4A, HNF4G, HNMT,
HPN, HPX, IDH1, IGFBP1, ITIH2, ITIH3, KDELR2, KHK, KLB, MAN1A1, MATN3, MEP1A, MEP1B, MIA2, MLXIPL, MOGAT2, MST1, MST1P2, MTTP, NOMO1, NOMO2, NOTUM, NR0B2, NR1H4, NR1I2,
OAT, OTC, PAH, PCK2, PDIA4, PDIA6, PDZK1, PEG3, PGM3, PIPOX, PLA2G12B, PLOD2, PLS1, PRAP1, PROC, PRODH2, PTGR1, PTPRH, RAB17, RBP2, RBP4, RELN, RGN, RNF128, RP11-404G16.2,
RP11-407N17.3, RP11-903H12.5, RPN2, RPS6KA3, RRBP1, SEC16B, SEC22B, SEC23A, SEC24A, SEC31A, SELENOP, SEMA4G, SERPINA1, SERPINA11, SERPINA5, SERPINA7, SERPIND1, SERPINF2, SI, SLC13A5, SLC23A1, SLC28A1, SLC2A2, SLC30A10, SLC31A1,
SLC39A14, SLC39A5, SLC5A1, SLC5A9, SLC6A19, SLC7A9, SMLR1, SOAT2, SSR1, STT3A, TF, TFPI, TM4SF5, TMED2, TMEM181, TMEM37, TMEM82, TRIM15, UGT2A3, UGT2B10, UGT2B7, UNC93A, VIL1, VTN, XPNPEP2
